Organism: Homo sapiens
Source: ChEA3 tissue library, liver
Content: genes co-expressed with the factor in samples of this tissue

Co-expressed genes (300):
XX-FW81066F1.2, FAM25A, HCG22, GLUD1P6, RP11-84A14.6, SPINK7, FADS2B, H3P4, BMS1P21, PGBD4P3, CCDC179, SCGB1A1, RP11-369J21.13, AC005779.2, RP11-403I13.4, HSFY2, RP11-343C2.7, AC007228.8, BP-2171C21.2, RP11-382B18.5, PCBP2P1, ST13P5, CLCA4, CTD-2313N18.7, RP11-25H11.1,
RP13-210D15.4, RP5-937E21.8, AC018735.1, RP11-407P15.1, CTD-2547E10.6, YTHDF3, PSPC1P1, AC007389.1, RP11-741G21.1, TRIM26BP, RP11-1221G12.2, CTD-2666L21.1, CALML3, MRPL35P3, UBE2L2, RP11-403I13.9, RP11-508N22.9, PFN1P3, ST3GAL1P1, PPP1R2P2, CCPG1, CLDN34, OR5AK2, SCAMP1, RP11-343C2.9,
RP11-69H7.2, PSMB3P2, CTD-2285G11.1, HNRNPA1P7, CLCP1, TEX12, RPS21P4, LRRC77P, ULK4P2, MUC22, AC213203.1, RP11-73B2.6, FAM238A, RP11-505K9.4, AL365273.1, RP4-614O4.11, FAM91A3P, API5P2, FAM91A1, RP11-697N18.3, RP11-157L3.6, BMS1P4, ENPP7P4, PCBP2, RPL23AP51,
TSSK1B, FAM25BP, IMPA1P1, RP3-465N24.5, RP11-15B24.3, IDI2, ZP3RP, OR6M3P, MIPEPP3, RP11-128B16.5, GPR79P, RP11-23J9.6, RPL13P6, PTCHD3P1, IFITM4P, HNRNPA1P62, RP11-342A23.1, BMS1P7, LMAN1L, PFN1P6, ANTXRLP1, AP002884.2, SIGLEC22P, ASB15, DEFB109D,
AC010642.2, RP11-236F9.2, STRIP1, NUS1P2, AC010547.9, MED28P7, FBP2, RP11-303G3.6, RP11-475I24.9, CFAP99, RP11-98L12.2, DEFB109B, RP11-100G15.12, ESRRAP2, UBXN8, VPS11, AC000095.12, RNF2P1, RP11-885B4.2, ADRB3, GCSHP3, C5orf67, MT1CP, GOLGA8M, CH17-478G19.2,
AC023908.1, OR5BK1P, AC092798.2, SMURF2P1, RP11-23J9.7, AC243587.1, HMGN2P5, ANKRD7, SLC6A21P, OFD1P6Y, RP11-478C6.2, AC018804.6, AC092835.2, RP11-212P7.1, RP11-123K3.4, ZNF705A, HNRNPCP2, RBBP4P2, AC025263.3, PFN1P4, CEP164P1, SLC30A5, HMGN2P28, ABHD16A, RP11-6B6.3,
BMS1P3, CRNN, CCL27, CTC-490E21.12, CTD-2207L17.1, RP11-77K12.5, RP11-553K23.2, CTC-312O10.2, AC144568.4, PKD1L3, RP11-346J10.2, C3orf80, VN1R34P, ANKRD20A17P, HMGN2P38, RP11-10G12.2, SAA2-SAA4, RP11-403P17.5, NUP210P3, RP11-727A23.1, RP11-795F19.5, RP11-605P22.1, RP11-322E11.6, ATE1OSP, ADAD2,
RPSAP41, LINC00674, RPL23AP34, POLDIP2, RP11-307N16.6, FAM238B, WASHC2FP, PDXDC1, ADAM20P1, RP11-360D2.1, RP3-454G6.2, RP11-206L10.8, PDZK1P1, AC004381.8, GLUD1P2, GNRHR, AC073135.8, CICP6, RP11-274B21.13, COX7BP2, DPPA2P3, OR2C3, RP11-58C22.1, OR5BT1P, H3-7,
OR2A1, RP11-702H23.2, SPTLC1P1, CSNK2A3, RP11-574E24.3, TRGV1, RP11-55J15.2, RP11-453E17.3, OR6U2P, ACSM5P1, SEC22B, KIAA0040, MT1DP, AC130709.1, ZFP92, RSU1P3, PGA5, KRT78, SMIM2, FGF10, RP11-27I1.4, FXYD6-FXYD2, PARGP1, C1QTNF9B, OR10J7P,
PPP1R2B, SUGT1P1, RP11-214K3.25, RP11-1281K21.2, HAPSTR1, ULK4P1, ABCB1, HMGB3P20, HMGN2P27, RP11-74C1.2, OR5AK1P, ENPP7P1, PPP1R2, EEF1DP2, DYNLRB2, GJA9, RP11-723O4.3, GLUD1P3, LA16C-306E5.2, RP11-1036E20.7, RP11-262H14.11, RP5-1173I20.1, TSSK2, RP11-104G3.2, OR6E1P,
DEFB109A, RP4-777O23.3, PDE4DIPP4, BMS1P2, OR7E47P, RP1-37E16.12, AC010091.1, IGKJ2, FDPSP7, RP11-848G14.2, RP11-643G16.4, CCDC150P1, FAM90A26, AC093642.5, AC016582.2, LDHAL6B, RP11-143H17.1, RP5-1065J22.4, LRTM3, NBPF5P, ERICH6, NCOR1P1, RP11-345F18.1, SVIL2P, RP11-266K4.1,
RP11-141C7.5, RP11-353N4.5, PRIM2, RIOX1, MT1X, HCG27, RP11-495P10.10, IGHE, RP11-903H12.5, GS1-259H13.13, RAB40AL, RP11-456N14.6, RP11-248C1.3, RP11-672F9.1, OOSP1, HMGN2P35, PRSS51, CHRNB2, TRGV2, ADIPOQ, RPL23AP52, AF011889.5, RP11-295H24.3, RP11-64D22.5, ZNF839P1

Transcription factor: ZNF705E (zinc finger protein 705E, pseudogene)
